# respiratory chain complex II (succinate dehydrogenase)

Organism: Xenopus laevis
Source: Gene Ontology annotations
Aspect: cellular component
Evidence codes: IEA electronic annotation; ISS sequence or structural similarity

A part of the respiratory chain, containing the four polypeptide subunits of succinate dehydrogenase, flavin-adenine dinucleotide and iron-sulfur. Catalyzes the oxidation of succinate by ubiquinone. Connects the TCA cycle with the respiratory chain.

Genes annotated directly (4):
- sdhb.S (succinate dehydrogenase complex subunit B, iron sulfur (Ip) S homeolog): part of, ISS
- sdhd.L (succinate dehydrogenase complex subunit D, integral membrane protein L homeolog): part of, ISS; IEA
- sdhd.S (succinate dehydrogenase complex subunit D, integral membrane protein S homeolog): part of, ISS; IEA
- sdhc.S (succinate dehydrogenase complex subunit C S homeolog): part of, IEA

Identifier: GO:0045273
Parent terms: is a membrane protein complex; is a respiratory chain complex; is a oxidoreductase complex
